Organism: Homo sapiens
Source: Enrichr library UK Biobank GWAS v1
Set type: genes mapped to variants associated with a trait
Resource: https://www.ukbiobank.ac.uk/tag/gwas/

Genes (160):
PKIA, COL26A1, FBN2, ADAMTS20, IFT54, PDGFRA, USP2, CCDC88C, WIF1, INS-IGF2, KATNA1, BBS9, CWC27, NOG, SLC44A4, AKAP13, EDEM2, TLL1, ALX4, DCN, USP24, ADAMTS2, GHSR, FLI1, IGF2,
SORL1, HMGA2, PCBP3, HDAC11, USP1, RXRA, PTBP1, LINS1, GLIS3, VWCE, PBX1, SLC30A10, TYRO3, TMEM119, STON2, STAT1, CRYAA, UBE2V2, SEPTIN9, NHSL1, ARID5B, COL5A1, ADAMTS16, BMP7, PLAG1,
SPRY2, FBXL7, WWTR1, IGF1, FRAT2, LINC02898, TGFBR3, MPDZ, KIF6, ZNF488, FAM167A, MXI1, C22orf23, ODF2L, IMMP1L, PIEZO2, ADAMTS7, GRB10, SOX2, LMX1B, ADAMTS9, THBS4, POU2AF2, GALNT6, ROR1,
SH2B3, PI15, VAT1L, PCCB, GLI3, TNP1, MANBA, FTMT, IGF2BP3, BICC1, FGF9, MAFB, TRIM71, RAD51B, LTBP3, GLIS1, SERPINE3, COL8A1, PKD1L1, FRMD4A, PRSS56, KLHL22, RSPO1, IGFBP5, TULP4,
TCF7L1, SERPINA1, LTBP1, SYT2, RFPL4B, GDF2, NYAP2, STIL, FNDC3B, SLC1A7, WNT10A, GIPC2, DEFB136, RBP3, ASAP1, HERC1, SUPT3H, SMG6, TRIP11, ERG, STXBP6, PRL, LCORL, PCSK5, RSPO2,
EXOC3L2, ZBTB46, THSD4, COL6A2, INTS11, CNTROB, PKHD1, KAZALD1, TENT5A, RNLS, MLPH, MXRA7, CDSN, CCND2, FSTL1, DKK3, OFCC1, COL24A1, CPED1, TTC28, WNT4, MSRA, L3MBTL3, KDM4B, MINAR2,
STIMATE-MUSTN1, ADAMTS3, CATSPERB, CALCRL, TNKS, JUP, WNT7B, NUCB2, ANGPTL7, PEX2

Set: Left 6mm weak meridian 5097 raw
